Flunarizine H1-Antihistamine Action
Homo sapiens, SMPDB, Enrichment Map gene sets

Identifier: SMP0061047

Genes (8):
- GNAQ (G protein subunit alpha q)
- GNB1 (G protein subunit beta 1)
- GNG2 (G protein subunit gamma 2)
- HRH1 (histamine receptor H1)
- ITPR1 (inositol 1,4,5-trisphosphate receptor type 1)
- NFKB1 (nuclear factor kappa B subunit 1)
- PLCB1 (phospholipase C beta 1)
- PRKCB (protein kinase C beta)
